Oxidative Damage
Mus musculus, miEAA, miRPathDB WikiPathways mature

microRNAs (4):
- mmu-miR-133a-3p
- mmu-miR-18b-5p
- mmu-miR-376a-3p
- mmu-miR-503-5p
